Organism: Homo sapiens
Source: Rat Genome Database disease ontology annotations
Evidence codes: IAGP association of genotype and phenotype

Genes annotated directly (1):
- TRMU (tRNA mitochondrial 2-thiouridylase): IAGP from ClinVar PMID:19732863

Disease: dysgraphia
A writing disorder that involves a deficiency in the ability to write where the writing is distorted or incorrect, spelling difficulty, poor handwriting or trouble putting thoughts on paper.
Identifier: DOID:4540
Parent terms: is a writing disorder
